interleukin-17A-mediated signaling pathway
Macaca mulatta, Gene Ontology annotations

The series of molecular signals initiated by interleukin-17A binding to its receptor on the surface of a target cell, and ending with the regulation of a downstream cellular process, e.g. transcription.

Identifier: GO:0038173
Synonyms: IL-17A-mediated signaling pathway; IL17A signaling pathway; interleukin-17A-mediated signalling pathway
Parent terms: is a cytokine-mediated signaling pathway
Aspect: biological process
Evidence codes: IEA electronic annotation

Genes annotated directly: involved in, IEA (6):
IL17A IL17RA IL17RC MAP3K7 TRAF3IP2 TRAF6
